transcription factor TFIIIC complex
Drosophila melanogaster, Gene Ontology annotations

A heterotrimeric transcription factor complex that is involved in regulating transcription from RNA polymerase III (Pol III) promoters. TFIIIC contains three conserved subunits that associate with the proximal Pol III promoter element, and additional subunits that associate with sequence elements downstream of the promoter and are more diverged among species. It also functions as a boundary element to partition genome content into distinct domains outside Pol III promoter regions.

Identifier: GO:0000127
Parent terms: is a RNA polymerase III transcription regulator complex
Aspect: cellular component
Evidence codes: IBA biological aspect of ancestor; IEA electronic annotation; ISS sequence or structural similarity

Genes annotated directly (5):
- l(2)37Cd (lethal (2) 37Cd): part of, IEA; IBA
- CG7099 (uncharacterized protein): part of, IEA; IBA
- CG42588 (uncharacterized protein): part of, IBA
- CG42516 (uncharacterized protein): part of, IBA
- CG8950 (uncharacterized protein): part of, ISS; IBA
